axo-dendritic protein transport
Mus musculus, Gene Ontology annotations

The directed movement of proteins along microtubules in neuron projections.

Identifier: GO:0099640
Parent terms: is a axo-dendritic transport; is a protein transport along microtubule
Child terms with annotated genes: anterograde axonal protein transport (9); retrograde axonal protein transport (3)
Aspect: biological process
Evidence codes: IMP mutant phenotype; ISO sequence orthology

Genes annotated directly (4):
- Bloc1s6 (biogenesis of lysosomal organelles complex-1, subunit 6, pallidin): involved in, IMP (occurs in dentate gyrus; has input Bdnf) PMID:23750231
- Dtnbp1 (dystrobrevin binding protein 1): involved in, IMP (occurs in dentate gyrus; has input Vamp7) PMID:23750231; IMP (occurs in dentate gyrus; has input Bdnf) PMID:23750231
- Mecp2 (methyl CpG binding protein 2): involved in, IMP (occurs in dentate gyrus; has input Bdnf) PMID:23750231
- Myo5a (myosin VA): involved in, ISO

Further genes annotated to more specific terms (10):
Kif5c, Kif5a, Cttn, Neto1, Dlg2, Rab27b, Map1a, Mapk8ip3, Hspb1, Kif5b
